# Abnormal Vascular Development MP:0000259

Organism: Mus musculus
Source: Enrichr library MGI Mammalian Phenotype Level 4 2024
Set type: genes associated with a phenotype
Resource: http://www.informatics.jax.org/

Genes (80):
- Vegfa (vascular endothelial growth factor A)
- Ncoa6 (nuclear receptor coactivator 6)
- Notch1 (notch 1)
- Ahdc1 (AT hook, DNA binding motif, containing 1)
- Tbx20 (T-box 20)
- Senp1 (SUMO1/sentrin specific peptidase 1)
- Hacd2 (3-hydroxyacyl-CoA dehydratase 2)
- Fn1 (fibronectin 1)
- Flt1 (FMS-like tyrosine kinase 1)
- Arhgap31 (Rho GTPase activating protein 31)
- Flt4 (FMS-like tyrosine kinase 4)
- Lepr (leptin receptor)
- Cul7 (cullin 7)
- Arid1a (AT-rich interaction domain 1A)
- Apela (apelin receptor early endogenous ligand)
- Flvcr2 (feline leukemia virus subgroup C cellular receptor 2)
- Egfl7 (EGF-like domain 7)
- Smad5 (SMAD family member 5)
- Il11ra1 (interleukin 11 receptor subunit alpha 1)
- Angpt1 (angiopoietin 1)
- Dll4 (delta like canonical Notch ligand 4)
- Elp1 (elongator complex protein 1)
- Fbxw7 (F-box and WD-40 domain protein 7)
- Ptk2 (PTK2 protein tyrosine kinase 2)
- Aldh1a2 (aldehyde dehydrogenase family 1, subfamily A2)
- Rapgef2 (Rap guanine nucleotide exchange factor (GEF) 2)
- Mgat1 (mannoside acetylglucosaminyltransferase 1)
- Flvcr1 (feline leukemia virus subgroup C cellular receptor 1)
- Erg (ETS transcription factor)
- Samd1 (sterile alpha motif domain containing 1)
- Jag1 (jagged 1)
- Pcnt (pericentrin (kendrin))
- Map3k7 (mitogen-activated protein kinase kinase kinase 7)
- Rhob (ras homolog family member B)
- Disp1 (dispatched RND transporter family member 1)
- Fgfrl1 (fibroblast growth factor receptor-like 1)
- Wdr83 (WD repeat domain containing 83)
- Dmp1 (dentin matrix protein 1)
- Fli1 (Fli1 proto-oncogene, ETS transcription factor)
- Setd5 (SET domain containing 5)
- Fzd4 (frizzled class receptor 4)
- Etv2 (ets variant 2)
- Crebbp (CREB binding protein)
- Kat6a (K(lysine) acetyltransferase 6A)
- Ptch1 (patched 1)
- Tsc2 (TSC complex subunit 2)
- Tmod1 (tropomodulin 1)
- Mef2c (myocyte enhancer factor 2C)
- Hif1a (hypoxia inducible factor 1, alpha subunit)
- Rasip1 (Ras interacting protein 1)
- Robo4 (roundabout guidance receptor 4)
- Cdh5 (cadherin 5)
- Poglut1 (protein O-glucosyltransferase 1)
- Acvrl1 (activin A receptor, type II-like 1)
- Anxa2 (annexin A2)
- Mapk7 (mitogen-activated protein kinase 7)
- Kdr (kinase insert domain protein receptor)
- Lemd3 (LEM domain containing 3)
- Eng (endoglin)
- Nrp1 (neuropilin 1)
- Ankrd17 (ankyrin repeat domain 17)
- Mpi (mannose phosphate isomerase)
- Zmiz1 (zinc finger, MIZ-type containing 1)
- Tbx6 (T-box 6)
- Med23 (mediator complex subunit 23)
- Myc (Myc proto-oncogene, bHLH transcription factor)
- Psen1 (presenilin 1)
- Bmp10 (bone morphogenetic protein 10)
- Ldb1 (LIM domain binding 1)
- Bcas3 (BCAS3 microtubule associated cell migration factor)
- Pkn2 (protein kinase N2)
- Atp2a2 (ATPase, Ca++ transporting, cardiac muscle, slow twitch 2)
- Aggf1 (angiogenic factor with G patch and FHA domains 1)
- Capn2 (calpain 2)
- Epha2 (Eph receptor A2)
- Ptprj (protein tyrosine phosphatase receptor type J)
- Ccdc134 (coiled-coil domain containing 134)
- Map3k3 (mitogen-activated protein kinase kinase kinase 3)
- Runx2 (runt related transcription factor 2)
- Pik3ca (phosphatidylinositol-4,5-bisphosphate 3-kinase catalytic subunit alpha)
